Organism: Homo sapiens
Source: Human Phenotype Ontology gene annotations

Genes with this phenotype in their diseases (7):
- CDH11 (cadherin 11): Branchioskeletogenital syndrome (ORPHA:1299, very frequent)
- HIVEP2 (HIVEP zinc finger 2): intellectual developmental disorder, autosomal dominant 43 (OMIM:616977, 1/3)
- HS2ST1 (heparan sulfate 2-O-sulfotransferase 1): neurofacioskeletal syndrome with or without renal agenesis (OMIM:619194, 1/4)
- NSD2 (nuclear receptor binding SET domain protein 2): Rauch-Steindl syndrome (OMIM:619695, 1/1)
- RDH11 (retinol dehydrogenase 11): Retinitis pigmentosa-juvenile cataract-short stature-intellectual disability syndrome (ORPHA:436245, frequent); retinitis pigmentosa-juvenile cataract-short stature-intellectual disability syndrome (OMIM:616108, 2/3)
- RECQL (RecQ like helicase): RECON progeroid syndrome (OMIM:620370, 1/3)
- SMG9 (SMG9 nonsense mediated mRNA decay factor): heart and brain malformation syndrome (OMIM:616920, 1/3)

Phenotype: Attached earlobe
Attachment of the lobe to the side of the face at the lowest point of the lobe without curving upward.
Identifier: HP:0009907
Synonyms: Adherent earlobe
Parent terms: is a Abnormal earlobe morphology
